Organism: Homo sapiens
Source: Enrichr library DepMap WG CRISPR Screens Sanger CellLines 2019
Set type: genes whose CRISPR knockout reduces the fitness of a cancer cell line
Resource: https://depmap.org/

Genes (217):
ACLY, ACTB, ACTR1A, ADAT2, ADAT3, ADH5, ADRM1, AGAP6, AIRIM, ANKRD36, AP1S2, AP2B1, ARFRP1, ARL10, BRAF, BRAP, BTF3, C12orf75, C19orf53, CASTOR3P, CCZ1B, CDCA5, CDK6, CDRT15, COG1,
COX7C, CRIPTO, CSTF1, CTAG1B, CTU1, DAP, DAXX, DCUN1D1, DDX51, DEFB103A, DHX33, DIS3, DNAJA1, DNAJC9, DNM1L, DPAGT1, EAPP, EEF2KMT, EIF4G1, EIF4H, ELP2, ELP5, EXOC5, F8A3, FECH,
FEN1, FERMT2, FNTB, FTSJ3, GABPB1, GET3, GET4, GOT2, GPHRA, GPX4, GTF2H2, GTF2IRD2B, GTF3C4, GTF3C5, H2AB1, H2AB3, HAPSTR1, HEATR3, HSCB, HSP90B1, HSPA14, HUWE1, IDI1, IFNA21, ILK,
ING3, INO80B, IPO9, ITGAV, ITGB5, KATNB1, KIF14, KNTC1, KPNA4, KRABD4, KRT81, KRTAP10-9, KRTAP4-8, KTI12, LAGE3, LGALS9, LIN7C, LLPH, LMNA, MAD2L1BP, MAGEA2B, MAGEA6, MAGED4, MAPK1, MBD3L3,
METAP1, METAP2, MMS19, MNAT1, MOCS3, MPHOSPH6, MRGBP, MSTO1, NAA25, NBAS, NDC1, NDUFAB1, NOC3L, NOC4L, NOLC1, NOP53, NOP9, NT5DC1, NXF2, OGDH, OIP5, ORC3, ORC5, OSBP, PABPC1L2B,
PCNP, PDCD2, PDCD5, PFDN1, PLA2G10, POLR1D, POLR1E, POLR1G, POT1, POTEE, PPA2, PPP1CA, PPP2CA, PPP4R2, PRAC1, PRAMEF11, PRB4, PSG2, PTMA, RAET1G, RANBP3, RAP1B, RDM1, RHOXF2, RHOXF2B,
RPAIN, RPL36AL, RPN1, RSPH10B2, RTCB, RTRAF, SART1, SKA3, SLC25A5, SOD2, SOX3, SPANXA2, SPANXC, SPRR1B, SRF, STN1, SUPT4H1, SVBP, TAF2, TAF5, TAF8, TDP2, TEAD1, TEKT4, TFDP1,
THG1L, TIMM23, TIPRL, TLK2, TMEM258, TOMM20, TPI1, TPRKB, TRAPPC13, TRIM37, TRIM61, TRIM73, TRIP13, TSEN34, TUBE1, UBE2S, UBIAD1, UNC50, URM1, UROD, USP1, USP17L10, USP7, VBP1, VCF2,
VCX2, VRK1, WBP1, WDR55, WWTR1, XRCC3, XRN1, YWHAZ, YY1, ZCRB1, ZMAT2, ZNF574, ZNF587, ZNF593, ZNF730, ZNHIT3, ZWILCH

Gene list: DBTRG-05MG
